Organism: Danio rerio
Source: FishEnrichr library GO Biological Process GeneRIF Predicted zscore
Set type: genes predicted for the term from their co-expression with genes already linked to it

Genes (61):
- zbtb4 (zinc finger and BTB domain containing 4)
- mustn1b (musculoskeletal, embryonic nuclear protein 1b)
- myo18ab (myosin XVIIIA b)
- fxyd3 (FXYD domain containing ion transport regulator 3)
- actc2 (actin, alpha, cardiac muscle 2)
- ldb3a (LIM domain binding 3a)
- lgr4 (leucine rich repeat containing G protein-coupled receptor 4)
- msrb3 (methionine sulfoxide reductase B3)
- tet1 (tet methylcytosine dioxygenase 1)
- lrrc39 (leucine rich repeat containing 39)
- stat3 (signal transducer and activator of transcription 3 (acute-phase response factor))
- nppb (natriuretic peptide B)
- sqstm1 (sequestosome 1)
- nppa (natriuretic peptide A)
- tnnt2a (troponin T type 2a (cardiac))
- ppp2r3a (protein phosphatase 2, regulatory subunit B'', alpha)
- avpr1aa (arginine vasopressin receptor 1Aa)
- cap2 (cyclase associated actin cytoskeleton regulatory protein 2)
- hspb7 (heat shock protein family B (small) member 7)
- rnf207b (ring finger protein 207b)
- slc4a3 (solute carrier family 4 member 3)
- mef2ca (myocyte enhancer factor 2ca)
- fermt2 (FERM domain containing kindlin 2)
- cdh5 (cadherin 5)
- itga5 (integrin subunit alpha 5)
- macf1a (microtubule actin crosslinking factor 1a)
- rab10 (RAB10, member RAS oncogene family)
- foxo4 (forkhead box O4)
- mical2a (microtubule associated monooxygenase, calponin and LIM domain containing 2a)
- ndrg4 (NDRG family member 4)
- myo1ea (myosin IEa)
- kdr (kinase insert domain receptor (a type III receptor tyrosine kinase))
- heg1 (heart development protein with EGF like domains 1)
- kcnh6a (potassium voltage-gated channel subfamily H member 6a)
- avpr1ab (arginine vasopressin receptor 1Ab)
- gata4 (GATA binding protein 4)
- mcamb (melanoma cell adhesion molecule b)
- dtnba (dystrobrevin, beta a)
- rock2a (rho-associated, coiled-coil containing protein kinase 2a)
- bmp10 (bone morphogenetic protein 10)
- ahr2 (aryl hydrocarbon receptor 2)
- tbx5a (T-box transcription factor 5a)
- hdac5 (histone deacetylase 5)
- hspb11 (heat shock protein, alpha-crystallin-related, b11)
- popdc2 (popeye domain cAMP effector 2)
- slc18a2 (solute carrier family 18 member 2)
- bag3 (BAG cochaperone 3)
- tbx20 (T-box transcription factor 20)
- kank3 (KN motif and ankyrin repeat domains 3)
- nkx2-5 (NK2 homeobox 5)
- tpm4a (tropomyosin 4a)
- tgfb2 (transforming growth factor, beta 2)
- slc7a6os (solute carrier family 7 member 6 opposite strand)
- vegfaa (vascular endothelial growth factor Aa)
- nsmfb (NMDA receptor synaptonuclear signaling and neuronal migration factor b)
- clcn2b (chloride voltage-gated channel 2b)
- pgk1 (phosphoglycerate kinase 1)
- gata5 (GATA binding protein 5)
- actn2b (actinin, alpha 2b)
- popdc1 (popeye domain cAMP effector 1)
- il6st (interleukin 6 cytokine family signal transduce)

Gene set: regulation of phosphoprotein phosphatase activity (GO:0043666)
